# PMC9528698-NIHMS1835045-supplement-Supp Table 45 7.Xlsx-Control TTN-Gene TTN

Organism: Homo sapiens
Source: Enrichr library Rummagene kinases
Set type: gene sets mined from supplementary tables of open-access papers
Resource: https://rummagene.com/

Genes (42):
- ADGRE2 (adhesion G protein-coupled receptor E2)
- ADGRE5 (adhesion G protein-coupled receptor E5)
- CD300E (CD300e molecule)
- CEMIP2 (cell migration inducing hyaluronidase 2)
- CR1 (complement C3b/C4b receptor 1 (Knops blood group))
- CR1L (complement C3b/C4b receptor 1 like)
- CREM (cAMP responsive element modulator)
- CTSL (cathepsin L)
- CTSV (cathepsin V)
- CXCL1 (C-X-C motif chemokine ligand 1)
- CXCL2 (C-X-C motif chemokine ligand 2)
- CXCL3 (C-X-C motif chemokine ligand 3)
- EEPD1 (endonuclease/exonuclease/phosphatase family domain containing 1)
- FCN1 (ficolin 1)
- FCN2 (ficolin 2)
- FN1 (fibronectin 1)
- FPR2 (formyl peptide receptor 2)
- FPR3 (formyl peptide receptor 3)
- GPC6 (glypican 6)
- HBEGF (heparin binding EGF like growth factor)
- HIF1A (hypoxia inducible factor 1 subunit alpha)
- KIFC3 (kinesin family member C3)
- LGMN (legumain)
- MB21D2 (Mab-21 domain containing 2)
- MSR1 (macrophage scavenger receptor 1)
- NAMPT (nicotinamide phosphoribosyltransferase)
- PLAU (plasminogen activator, urokinase)
- PLAUR (plasminogen activator, urokinase receptor)
- PPARD (peroxisome proliferator activated receptor delta)
- RAPGEF1 (Rap guanine nucleotide exchange factor 1)
- RHOU (ras homolog family member U)
- SH3RF3 (SH3 domain containing ring finger 3)
- SIPA1L1 (signal induced proliferation associated 1 like 1)
- SLC16A10 (solute carrier family 16 member 10)
- SLC2A14 (solute carrier family 2 member 14)
- SLC2A3 (solute carrier family 2 member 3)
- SLC9A9 (solute carrier family 9 member A9)
- STAT4 (signal transducer and activator of transcription 4)
- TGFBI (transforming growth factor beta induced)
- THBS1 (thrombospondin 1)
- TNC (tenascin C)
- TYMP (thymidine phosphorylase)

Study: PMC9528698
